GOMF_VOLTAGE_GATED_MONOATOMIC_ANION_CHANNEL_ACTIVITY
Homo sapiens, MSigDB 2026.2.Hs, GO molecular function

voltage-gated monoatomic anion channel activity

Exact source: GO:0008308

Members (18):
ANO1, ANO6, CLCN1, CLCN2, CLCN3, CLCN4, CLCN5, CLCN6, CLCNKA, CLCNKB, GPHRA, GPHRB, SLC17A3, TMC4, TMEM87A, VDAC1, VDAC2, VDAC3
